Organism: Schizosaccharomyces pombe
Source: Gene Ontology annotations
Aspect: molecular function
Evidence codes: IBA biological aspect of ancestor; IEA electronic annotation; IMP mutant phenotype; ISS sequence or structural similarity

Genes annotated directly (1):
- ilv3: enables, IMP PMID:35325114; IEA; ISS; IBA

GO term: dihydroxy-acid dehydratase activity
Catalysis of the reaction: (2R)-2,3-dihydroxy-3-methylbutanoate = 3-methyl-2-oxobutanoate + H2O.
Identifier: GO:0004160
Parent terms: is a hydro-lyase activity
